Angiostrongyliasis
Homo sapiens, Enrichr library Rare Diseases GeneRIF Gene Lists

Set type: genes associated with a disease
Resource: https://www.ncbi.nlm.nih.gov/gene/about-generif

Genes (20):
CD4, CHIT1, CLDN5, FOXP3, HGF, HLA-DRB1, IFNG, IKZF2, IL17A, IL2RA, IL33, IL4, LCK, MMP9, PDCD1, PLAU, TFF2, TGFB1, TYRO3, YWHAB
